Organism: Homo sapiens
Source: Harmonizome dataset ENCODE Transcription Factor Targets (part 4 of 4)
Set type: transcription factor
Association: target gene-transcription factor associations by binding of transcription factor near transcription start site of gene
Measurement: transcription factor DNA-binding by ChIP-seq

Genes, continued:
MATCAP2 MATK MATN1 MATN2 MATN3 MATN4 MATR3 MAU2 MAVS MAX MAZ MB MB21D2 MBD1 MBD2 MBD3 MBD4 MBD5 MBD6 MBIP MBLAC1 MBLAC2 MBNL1 MBNL2 MBOAT1
MBOAT2 MBOAT7 MBP MBTD1 MBTPS1 MBTPS2 MC1R MC2R MC5R MCAM MCAT MCC MCCC1 MCCC2 MCCD1 MCEE MCF2L MCF2L-AS1 MCF2L2 MCFD2 MCHR1 MCHR2 MCIDAS MCL1 MCM10
MCM2 MCM3 MCM3AP MCM3AP-AS1 MCM4 MCM5 MCM6 MCM7 MCM8 MCMBP MCMDC2 MCOLN1 MCOLN2 MCOLN3 MCPH1 MCRIP1 MCRIP2 MCRS1 MCTP1 MCTS1 MCTS2 MCU MCUB MCUR1 MDC1
MDFI MDFIC MDGA1 MDGA2 MDH1 MDH1B MDH2 MDK MDM2 MDM4 MDN1 MDP1 MDS2 ME1 ME2 ME3 MEA1 MEAF6 MECOM MECP2 MECR MED1 MED10 MED11 MED12
MED12L MED13 MED13L MED14 MED15 MED16 MED17 MED18 MED19 MED20 MED21 MED22 MED23 MED24 MED25 MED26 MED27 MED28 MED29 MED30 MED31 MED4 MED6 MED7 MED8
MED9 MEDAG MEF2A MEF2B MEF2D MEG3 MEGF10 MEGF11 MEGF8 MEGF9 MEI1 MEIG1 MEIOB MEIOC MEIS1 MEIS2 MEIS3 MEIS3P1 MELK MELTF MELTF-AS1 MEMO1 MEN1 MEOX1 MEOX2
MEP1A MEPCE MEPE MERTK MESD MESP1 MESP2 MEST MESTIT1 MET METAP1 METAP1D METAP2 METRN METRNL METTL1 METTL13 METTL14 METTL15 METTL16 METTL17 METTL18 METTL21A METTL21C METTL22
METTL23 METTL24 METTL25 METTL26 METTL2A METTL2B METTL3 METTL4 METTL5 METTL6 METTL8 METTL9 MEX3A MEX3B MEX3C MEX3D MFAP1 MFAP2 MFAP3 MFAP3L MFAP4 MFF MFGE8 MFHAS1 MFN1
MFN2 MFNG MFSD1 MFSD11 MFSD12 MFSD2A MFSD2B MFSD6 MFSD6L MFSD8 MGA MGARP MGAT1 MGAT2 MGAT3 MGAT4A MGAT4B MGAT5 MGAT5B MGC12916 MGC16025 MGC16275 MGC2889 MGC45800 MGC72080
MGLL MGME1 MGMT MGRN1 MGST1 MGST2 MGST3 MIA2 MIA3 MIAT MIB1 MIB2 MICAL1 MICAL2 MICAL3 MICALL1 MICALL2 MICOS10 MICOS10-NBL1 MICOS13 MICU1 MICU2 MICU3 MID1 MID1IP1
MID2 MIDEAS MIDN MIEF1 MIEF2 MIEN1 MIER1 MIER2 MIER3 MIF MIF4GD MIGA1 MIGA2 MIIP MIMS1 MIMS2 MINAR1 MINDY1 MINDY2 MINDY3 MINDY4 MINK1 MINPP1 MIOS MIP
MIPEP MIPOL1 MIR1-1 MIR1-1HG MIR1-2 MIR100HG MIR101-2 MIR103A2 MIR103B2 MIR106A MIR106B MIR10A MIR10B MIR1180 MIR1181 MIR1182 MIR1185-1 MIR1185-2 MIR1193 MIR1203 MIR1204 MIR1205 MIR1206 MIR1207 MIR1208
MIR122 MIR1224 MIR1226 MIR1227 MIR1228 MIR1229 MIR1236 MIR1237 MIR1238 MIR124-1 MIR124-2 MIR124-3 MIR1247 MIR1248 MIR1249 MIR1250 MIR1252 MIR1253 MIR1256 MIR1257 MIR1258 MIR125B1 MIR125B2 MIR1260B MIR1266
MIR127 MIR1272 MIR1278 MIR128-1 MIR128-2 MIR1281 MIR1282 MIR1283-1 MIR1284 MIR1286 MIR129-1 MIR1292 MIR1293 MIR1295A MIR1306 MIR1307 MIR130A MIR130B MIR132 MIR1322 MIR1324 MIR133A1 MIR133B MIR134 MIR135B
MIR137 MIR138-1 MIR138-2 MIR139 MIR141 MIR142 MIR143 MIR144 MIR145 MIR1468 MIR1469 MIR146A MIR146B MIR1470 MIR147A MIR148A MIR148B MIR149 MIR150 MIR152 MIR153-1 MIR153-2 MIR1537 MIR1538 MIR1539
MIR154 MIR155HG MIR15B MIR16-2 MIR17 MIR17HG MIR181A1 MIR181A2 MIR181A2HG MIR181B1 MIR181B2 MIR181C MIR181D MIR182 MIR1827 MIR183 MIR187 MIR188 MIR18A MIR18B MIR1908 MIR1909 MIR190A MIR190B MIR191
MIR1913 MIR1914 MIR1915 MIR1915HG MIR192 MIR193A MIR193B MIR194-2 MIR196A1 MIR196A2 MIR196B MIR197 MIR1976 MIR199A1 MIR199A2 MIR199B MIR19A MIR19B1 MIR19B2 MIR200A MIR200B MIR200C MIR202 MIR203A MIR203B
MIR205 MIR205HG MIR208A MIR20A MIR20B MIR21 MIR210 MIR210HG MIR211 MIR2110 MIR2116 MIR212 MIR214 MIR215 MIR218-1 MIR218-2 MIR219A2 MIR219B MIR22 MIR223 MIR2276 MIR2277 MIR2278 MIR22HG MIR23A
MIR23AHG MIR24-2 MIR25 MIR2682 MIR26A1 MIR26A2 MIR27A MIR2861 MIR29A MIR29B1 MIR300 MIR301A MIR301B MIR302A MIR302B MIR302C MIR302D MIR30A MIR30B MIR30C1 MIR30D MIR30E MIR31 MIR3115 MIR3117
MIR3120 MIR3123 MIR3124 MIR3125 MIR3128 MIR3131 MIR3134 MIR3138 MIR3143 MIR3150A MIR3150B MIR3151 MIR3153 MIR3154 MIR3155A MIR3155B MIR3157 MIR3158-1 MIR3158-2 MIR3160-1 MIR3160-2 MIR3162 MIR3167 MIR3170 MIR3173
MIR3175 MIR3178 MIR3180-4 MIR3180-5 MIR3184 MIR3185 MIR3187 MIR3188 MIR3189 MIR3190 MIR3191 MIR3193 MIR3194 MIR3197 MIR3199-1 MIR3199-2 MIR31HG MIR3200 MIR3202-1 MIR3202-2 MIR320A MIR320B1 MIR320B2 MIR320C1 MIR323B
MIR326 MIR328 MIR329-1 MIR329-2 MIR330 MIR335 MIR337 MIR340 MIR345 MIR346 MIR34A MIR34B MIR34C MIR3529 MIR3591 MIR3605 MIR3609 MIR3610 MIR3613 MIR3614 MIR3615 MIR3618 MIR362 MIR3621 MIR3622A
MIR3622B MIR363 MIR3646 MIR3649 MIR3650 MIR3651 MIR3652 MIR3654 MIR3655 MIR3656 MIR3658 MIR3659 MIR365A MIR3661 MIR3662 MIR3663 MIR3664 MIR3665 MIR3667HG MIR367 MIR3677 MIR3678 MIR3684 MIR3688-1 MIR3688-2
MIR3689F MIR3690 MIR3691 MIR3692 MIR3714 MIR374A MIR375 MIR378D1 MIR378D2 MIR378F MIR3907 MIR3909 MIR3911 MIR3912 MIR3913-1 MIR3913-2 MIR3914-1 MIR3914-2 MIR3917 MIR3918 MIR3922 MIR3925 MIR3928 MIR3935 MIR3936HG
MIR3939 MIR3944 MIR3945 MIR3960 MIR3975 MIR3977 MIR423 MIR424 MIR425 MIR4251 MIR4253 MIR4254 MIR4256 MIR4257 MIR4258 MIR4261 MIR4269 MIR4270 MIR4273 MIR4274 MIR4276 MIR4277 MIR4278 MIR4280 MIR4281
MIR4285 MIR4289 MIR4291 MIR4292 MIR4304 MIR4308 MIR4309 MIR431 MIR4311 MIR4313 MIR4316 MIR4317 MIR4320 MIR4321 MIR4322 MIR4323 MIR4324 MIR4325 MIR433 MIR4420 MIR4422 MIR4423 MIR4426 MIR4427 MIR4429
MIR4434 MIR4436A MIR4437 MIR4441 MIR4442 MIR4443 MIR4449 MIR4453 MIR4453HG MIR4454 MIR4458 MIR4460 MIR4461 MIR4462 MIR4464 MIR4466 MIR4468 MIR4469 MIR4470 MIR4472-1 MIR4472-2 MIR4478 MIR4479 MIR4482 MIR4484
MIR4485 MIR4488 MIR4489 MIR4492 MIR4497 MIR4498 MIR449C MIR4505 MIR450A1 MIR450A2 MIR450B MIR4513 MIR4514 MIR4515 MIR4516 MIR4518 MIR4519 MIR451A MIR451B MIR4520-1 MIR4520-2 MIR4521 MIR4522 MIR4523 MIR4526
MIR4529 MIR4530 MIR4531 MIR4532 MIR4536-1 MIR4540 MIR455 MIR4632 MIR4633 MIR4634 MIR4637 MIR4638 MIR4639 MIR4643 MIR4644 MIR4645 MIR4646 MIR4647 MIR4648 MIR4649 MIR4650-1 MIR4650-2 MIR4651 MIR4654 MIR4657
MIR4658 MIR4659A MIR4659B MIR4664 MIR4665 MIR4666A MIR4667 MIR4669 MIR4672 MIR4673 MIR4675 MIR4678 MIR4683 MIR4684 MIR4685 MIR4686 MIR4687 MIR4690 MIR4695 MIR4696 MIR4697 MIR4698 MIR4700 MIR4701 MIR4703
MIR4706 MIR4707 MIR4708 MIR4709 MIR4710 MIR4711 MIR4712 MIR4713 MIR4714 MIR4715 MIR4716 MIR4717 MIR4720 MIR4726 MIR4727 MIR4728 MIR4729 MIR4732 MIR4733 MIR4734 MIR4736 MIR4738 MIR4739 MIR4740 MIR4741
MIR4743 MIR4744 MIR4745 MIR4746 MIR4750 MIR4752 MIR4754 MIR4756 MIR4758 MIR4759 MIR4761 MIR4762 MIR4763 MIR4764 MIR4766 MIR4767 MIR4769 MIR4770 MIR4774 MIR4777 MIR4780 MIR4781 MIR4783 MIR4784 MIR4785
MIR4787 MIR4792 MIR4795 MIR4798 MIR4802 MIR484 MIR485 MIR487A MIR492 MIR494 MIR495 MIR496 MIR497 MIR497HG MIR499A MIR499B MIR500A MIR500B MIR501 MIR503 MIR504 MIR505 MIR520A MIR532 MIR539
MIR542 MIR543 MIR545 MIR548A1 MIR548A2 MIR548AD MIR548AI MIR548AN MIR548B MIR548C MIR548F3 MIR548F5 MIR548H2 MIR548J MIR548K MIR548O2 MIR548T MIR548X MIR548Z MIR549A MIR550A1 MIR550A3 MIR550B1 MIR554 MIR555
MIR557 MIR561 MIR563 MIR564 MIR567 MIR568 MIR570 MIR572 MIR574 MIR577 MIR578 MIR585 MIR589 MIR592 MIR593 MIR595 MIR596 MIR599 MIR600 MIR600HG MIR601 MIR609 MIR611 MIR612 MIR614
MIR615 MIR617 MIR618 MIR620 MIR623 MIR626 MIR630 MIR631 MIR632 MIR635 MIR636 MIR638 MIR639 MIR641 MIR645 MIR647 MIR648 MIR655 MIR658 MIR659 MIR660 MIR661 MIR663A MIR665 MIR668
MIR670 MIR676 MIR7-2 MIR7-3 MIR7-3HG MIR718 MIR744 MIR760 MIR762 MIR764 MIR765 MIR766 MIR769 MIR770 MIR802 MIR875 MIR877 MIR885 MIR889 MIR891B MIR9-1 MIR9-1HG MIR9-2 MIR9-2HG MIR9-3
MIR922 MIR92A1 MIR92A2 MIR92B MIR93 MIR933 MIR935 MIR936 MIR937 MIR940 MIR942 MIR943 MIR944 MIR96 MIRLET7A1 MIRLET7A2 MIRLET7A3 MIRLET7B MIRLET7BHG MIRLET7D MIRLET7F1 MIRLET7I MIS12 MIS18A MIS18BP1
MISO1 MISP MITD1 MITF MIX23 MIXL1 MKI67 MKKS MKLN1 MKNK1 MKNK2 MKRN1 MKRN2 MKRN3 MKS1 MKX MLANA MLC1 MLEC MLF1 MLF2 MLH1 MLH3 MLKL MLLT1
MLLT10 MLLT10P1 MLLT11 MLLT3 MLLT6 MLNR MLPH MLST8 MLX MLXIP MLXIPL MLYCD MMAA MMAB MMACHC MMADHC MMD MMD2 MME MMEL1 MMGT1 MMP10 MMP11 MMP13 MMP14
MMP15 MMP16 MMP17 MMP19 MMP2 MMP21 MMP23B MMP24 MMP25 MMP28 MMP9 MMRN1 MMRN2 MMS19 MMS22L MMUT MNAT1 MND1 MNS1 MNT MNX1 MOAP1 MOB1A MOB1B MOB2
MOB3A MOB3B MOB3C MOB4 MOCOS MOCS1 MOCS2 MOCS3 MOGAT1 MOGAT3 MOGS MOK MON1A MON1B MON2 MORC2 MORC3 MORC4 MORF4L1 MORF4L2 MORN1 MORN2 MORN3 MORN4 MORN5
MOS MOSMO MOSPD1 MOSPD2 MOSPD3 MOV10 MOV10L1 MOXD1 MPC1 MPC2 MPDU1 MPDZ MPG MPHOSPH10 MPHOSPH6 MPHOSPH8 MPI MPLKIP MPND MPO MPP1 MPP2 MPP3 MPP4 MPP7
MPPE1 MPPED1 MPPED2 MPRIP MPST MPV17 MPV17L MPV17L2 MPZ MPZL1 MPZL2 MPZL3 MRAP2 MRAS MRC2 MRE11 MREG MRFAP1 MRFAP1L1 MRGBP MRGPRD MRGPRF MRGPRG MRGPRG-AS1 MRGPRX1
MRI1 MRM1 MRM2 MRNIP MROH2B MROH6 MROH7 MROH7-TTC4 MROH8 MRPL1 MRPL10 MRPL11 MRPL12 MRPL13 MRPL14 MRPL15 MRPL16 MRPL17 MRPL18 MRPL19 MRPL2 MRPL20 MRPL21 MRPL22 MRPL23
MRPL24 MRPL27 MRPL28 MRPL3 MRPL30 MRPL32 MRPL33 MRPL34 MRPL35 MRPL36 MRPL37 MRPL38 MRPL39 MRPL4 MRPL40 MRPL41 MRPL42 MRPL43 MRPL44 MRPL45 MRPL45P2 MRPL46 MRPL47 MRPL48 MRPL49
MRPL50 MRPL51 MRPL52 MRPL53 MRPL54 MRPL55 MRPL57 MRPL58 MRPL9 MRPS10 MRPS11 MRPS12 MRPS14 MRPS15 MRPS16 MRPS17 MRPS18A MRPS18C MRPS2 MRPS21 MRPS22 MRPS23 MRPS24 MRPS25 MRPS26
MRPS27 MRPS28 MRPS30 MRPS31 MRPS33 MRPS34 MRPS35 MRPS5 MRPS6 MRPS7 MRPS9 MRRF MRS2 MRTFA MRTFB MRTO4 MS4A1 MS4A15 MS4A3 MS4A6A MS4A7 MS4A8 MSANTD1 MSANTD2 MSANTD3
MSANTD3-TMEFF1 MSANTD4 MSC MSH2 MSH3 MSH4 MSH6 MSI1 MSI2 MSL1 MSL2 MSL3 MSL3B MSLN MSLNL MSMB MSMO1 MSMP MSN MSRA MSRB1 MSRB2 MSRB3 MST1 MST1L
MST1P2 MST1R MSTO1 MSTO2P MSX1 MSX2 MSX2P1 MT1A MT1DP MT1E MT1F MT1G MT1H MT1IP MT1JP MT1L MT1M MT1X MT2A MT3 MTA1 MTA2 MTA3 MTAP MTARC1
MTARC2 MTBP MTCH1 MTCH2 MTCL1 MTCP1 MTDH MTERF1 MTERF2 MTERF3 MTERF4 MTF1 MTF2 MTFMT MTFP1 MTFR1 MTFR1L MTFR2 MTG1 MTG2 MTHFD1 MTHFD1L MTHFD2 MTHFD2L MTHFR
MTHFS MTHFSD MTIF2 MTIF3 MTM1 MTMR1 MTMR10 MTMR11 MTMR12 MTMR14 MTMR2 MTMR3 MTMR4 MTMR6 MTMR7 MTMR8 MTMR9 MTMR9LP MTNAP1 MTNR1A MTNR1B MTO1 MTOR MTPAP MTPN
MTR MTRES1 MTRF1 MTRF1L MTRFR MTRNR2L1 MTRNR2L2 MTRNR2L8 MTRR MTSS1 MTSS2 MTTP MTURN MTUS1 MTUS2 MTX1 MTX2 MTX3 MUC1 MUC15 MUC2 MUC20 MUC4 MUC5B MUCL1
MUCL3 MUL1 MUM1 MUS81 MUSTN1 MUTYH MVB12A MVB12B MVD MVK MVP MX1 MX2 MXD1 MXD3 MXD4 MXI1 MXRA5 MXRA7 MXRA8 MYADM MYADML MYB MYBBP1A MYBL1
MYBL2 MYBPC2 MYBPC3 MYBPH MYBPHL MYC MYCBP MYCBP2 MYCN MYCNOS MYD88 MYDGF MYEF2 MYEOV MYF5 MYF6 MYG1 MYH10 MYH11 MYH14 MYH16 MYH2 MYH6 MYH7 MYH7B
MYH9 MYL12A MYL12B MYL2 MYL4 MYL5 MYL6 MYL6B MYL7 MYL9 MYLIP MYLK MYLK-AS1 MYLK3 MYLK4 MYNN MYO10 MYO15B MYO16 MYO18A MYO18B MYO19 MYO1A MYO1B MYO1C
MYO1D MYO1E MYO1F MYO1G MYO1H MYO3A MYO5A MYO5B MYO5C MYO6 MYO7A MYO9A MYO9B MYOC MYOCD MYOD1 MYOF MYOG MYOM1 MYOM2 MYOM3 MYORG MYOT MYOZ1 MYOZ2
MYOZ3 MYPOP MYRF MYRF-AS1 MYRIP MYSM1 MYT1 MYT1L MYZAP MZB1 MZF1 MZT1 MZT2A MZT2B N4BP1 N4BP2 N4BP2L1 N4BP2L2 N4BP3 NAA10 NAA11 NAA15 NAA16 NAA20 NAA25
NAA30 NAA35 NAA38 NAA40 NAA50 NAA60 NAA80 NAAA NAALAD2 NAALADL1 NAALADL2 NAB1 NAB2 NABP1 NABP2 NACA NACA2 NACA4P NACAD NACC1 NACC2 NADK NADK2 NADSYN1 NAE1
NAF1 NAGA NAGK NAGLU NAGPA NAGS NAIF1 NALCN NALF1 NALF2 NAMPT NANOG NANOS1 NANOS2 NANOS3 NANP NANS NAP1L1 NAP1L2 NAP1L3 NAP1L4 NAP1L5 NAP1L6P NAPA NAPB
NAPEPLD NAPG NAPRT NAPSA NARF NARS1 NARS2 NASP NAT1 NAT10 NAT14 NAT16 NAT8B NAT9 NATD1 NAV1 NAXD NAXE NBAS NBEA NBEAL1 NBEAL2 NBL1 NBN NBPF1
NBPF15 NBPF3 NBR1 NBR2 NCALD NCAM1 NCAM2 NCAN NCAPD2 NCAPD3 NCAPG NCAPG2 NCAPH NCAPH2 NCBP1 NCBP2 NCBP3 NCCRP1 NCDN NCEH1 NCF2 NCF4 NCK1 NCK2 NCKAP1
NCKAP1L NCKAP5L NCKIPSD NCLN NCMAP NCOA2 NCOA3 NCOA4 NCOA5 NCOA6 NCOA7 NCOR1 NCOR2 NCR1 NCR2 NCR3LG1 NCS1 NCSTN NDC1 NDC80 NDE1 NDEL1 NDFIP1 NDFIP2 NDN
NDNF NDOR1 NDP NDRG1 NDRG2 NDRG3 NDRG4 NDST1 NDST2 NDST3 NDUFA1 NDUFA10 NDUFA11 NDUFA12 NDUFA13 NDUFA2 NDUFA3 NDUFA5 NDUFA6 NDUFA7 NDUFA8 NDUFA9 NDUFAB1 NDUFAF1 NDUFAF2
NDUFAF3 NDUFAF4 NDUFAF5 NDUFAF6 NDUFAF7 NDUFAF8 NDUFB1 NDUFB10 NDUFB11 NDUFB2 NDUFB3 NDUFB4 NDUFB5 NDUFB6 NDUFB7 NDUFB8 NDUFB9 NDUFC1 NDUFC2 NDUFC2-KCTD14 NDUFS1 NDUFS2 NDUFS3 NDUFS4 NDUFS5
NDUFS6 NDUFS7 NDUFS8 NDUFV1 NDUFV2 NDUFV3 NEAT1 NEBL NECAB1 NECAB2 NECAB3 NECAP1 NECAP2 NEDD1 NEDD4 NEDD4L NEDD8 NEDD8-MDP1 NEDD9 NEFH NEFL NEFM NEGR1 NEIL1 NEIL2
NEIL3 NEK1 NEK10 NEK11 NEK2 NEK3 NEK4 NEK5 NEK6 NEK7 NEK9 NELFA NELFB NELFCD NELL1 NEMF NENF NEO1 NES NET1 NETO1 NETO2 NEU1 NEU2 NEU3
NEU4 NEURL1 NEURL1B NEURL2 NEURL3 NEURL4 NEUROD1 NEUROD2 NEUROD4 NEUROG1 NEUROG2 NEUROG3 NEXMIF NEXN NF1 NF2 NFAM1 NFASC NFAT5 NFATC1 NFATC2 NFATC2IP NFATC3 NFATC4 NFE2
NFE2L1 NFE2L2 NFE2L3 NFIA NFIC NFIL3 NFIX NFKB1 NFKB2 NFKBIA NFKBIB NFKBID NFKBIE NFKBIL1 NFKBIZ NFRKB NFS1 NFU1 NFX1 NFXL1 NFYA NFYB NFYC NGB NGDN
NGEF NGF NGFR NGLY1 NGRN NHEJ1 NHLH1 NHLH2 NHLRC1 NHLRC2 NHLRC3 NHLRC4 NHP2 NHS NHSL1 NHSL1-AS1 NHSL2 NHSL3 NIBAN1 NIBAN2 NICN1 NICOL1 NID1 NID2 NIF3L1
NIFK NIM1K NIN NINJ1 NINJ2 NINL NIP7 NIPA1 NIPA2 NIPAL1 NIPAL2 NIPAL3 NIPAL4 NIPBL NIPSNAP1 NIPSNAP2 NIPSNAP3A NIPSNAP3B NISCH NIT1 NIT2 NKAIN1 NKAIN2 NKAIN3 NKAIN4
NKAP NKAPD1 NKAPP1 NKD1 NKD2 NKG7 NKIRAS1 NKIRAS2 NKPD1 NKRF NKTR NKX1-2 NKX2-3 NKX2-4 NKX2-5 NKX2-6 NKX2-8 NKX3-1 NKX3-2 NKX6-1 NKX6-2 NKX6-3 NLE1 NLGN1 NLGN2
NLGN3 NLGN4X NLGN4Y NLK NLN NLRC3 NLRC4 NLRC5 NLRP12 NLRP14 NLRP3 NLRP6 NLRX1 NMB NMBR NMD3 NME1 NME1-NME2 NME2 NME3 NME4 NME5 NME6 NME7 NME8
NME9 NMI NMNAT1 NMNAT2 NMNAT3 NMRAL1 NMRAL2P NMRK1 NMRK2 NMS NMT1 NMT2 NMU NMUR1 NMUR2 NNAT NNMT NNT NOA1 NOB1 NOC2L NOC3L NOC4L NOCT NOD1
NOD2 NODAL NOG NOL10 NOL11 NOL12 NOL3 NOL4 NOL4L NOL6 NOL7 NOL8 NOL9 NOLC1 NOM1 NOMO1 NONO NOP10 NOP14 NOP14-AS1 NOP16 NOP2 NOP53 NOP56 NOP58
NOP9 NOPCHAP1 NOS1 NOS1AP NOS3 NOSIP NOSTRIN NOTCH2 NOTCH2NLA NOTCH3 NOTO NOTUM NOVA1 NOVA2 NOXA1 NOXO1 NPAP1 NPAS1 NPAS2 NPAS3 NPAS4 NPAT NPB NPBWR1 NPBWR2
NPC1 NPC1L1 NPC2 NPDC1 NPEPL1 NPEPPS NPFF NPFFR1 NPFFR2 NPHP1 NPHP3 NPHP3-ACAD11 NPHP3-AS1 NPHP4 NPHS1 NPHS2 NPL NPLOC4 NPM1 NPM2 NPM3 NPNT NPPA-AS1 NPPB NPPC
NPR1 NPR2 NPR3 NPRL2 NPRL3 NPTN NPTX1 NPTX2 NPTXR NPW NPY NPY1R NPY2R NPY5R NQO1 NQO2 NR0B1 NR0B2 NR1D1 NR1D2 NR1H2 NR1H3 NR1H4 NR1I3 NR2C1
NR2C2 NR2C2AP NR2E1 NR2E3 NR2F1 NR2F2 NR2F6 NR3C2 NR4A1 NR4A2 NR4A3 NR5A1 NR5A2 NR6A1 NRAD1 NRADDP NRAP NRARP NRAS NRBF2 NRBP1 NRBP2 NRCAM NRDC NRDE2
NREP NRF1 NRG1 NRG2 NRG3 NRG4 NRGN NRIP1 NRIP3 NRK NRL NRM NRN1 NRN1L NRP1 NRP2 NRROS NRSN1 NRSN2 NRTN NRXN1 NRXN2 NRXN3 NSA2 NSD1
NSDHL NSFL1C NSG1 NSG2 NSL1 NSMAF NSMCE1 NSMCE2 NSMCE3 NSMCE4A NSMF NSRP1 NSUN2 NSUN3 NSUN4 NSUN5 NSUN6 NSUN7 NT5C NT5C1A NT5C2 NT5C3A NT5C3B NT5DC1 NT5DC2
NT5DC3 NT5E NT5M NTAN1 NTF3 NTF4 NTHL1 NTMT1 NTMT2 NTN1 NTN3 NTN4 NTN5 NTNG1 NTNG2 NTPCR NTRK1 NTRK2 NTRK3 NTS NTSR1 NTSR2 NUAK1 NUAK2 NUB1
NUBP1 NUBP2 NUBPL NUCB1 NUCB2 NUCKS1 NUCLEOLIN NUDC NUDCD1 NUDCD2 NUDCD3 NUDT1 NUDT10 NUDT11 NUDT12 NUDT13 NUDT14 NUDT15 NUDT16 NUDT16L1 NUDT16L2P NUDT17 NUDT18 NUDT19 NUDT2
NUDT21 NUDT22 NUDT3 NUDT4 NUDT4B NUDT5 NUDT6 NUDT7 NUDT8 NUDT9 NUF2 NUFIP1 NUFIP2 NUGGC NUMA1 NUMB NUMBL NUP107 NUP133 NUP153 NUP155 NUP160 NUP188 NUP205 NUP210
NUP210L NUP210P1 NUP214 NUP35 NUP37 NUP42 NUP43 NUP50 NUP54 NUP58 NUP62 NUP62CL NUP85 NUP88 NUP93 NUP98 NUPR1 NUS1 NUSAP1 NUTF2 NUTM1 NVL NWD2 NXF1 NXF3
NXF4 NXN NXNL1 NXNL2 NXPE3 NXPH1 NXPH2 NXPH3 NXPH4 NXT1 NXT2 NYAP1 NYAP2 NYNRIN NYX OAF OARD1 OAS1 OAS2 OAS3 OASL OAT OAZ1 OAZ2 OAZ3
OBSL1 OCA2 OCEL1 OCIAD1 OCIAD2 OCLN OCRL OCSTAMP ODAD1 ODAD2 ODAD3 ODAM ODAPH ODC1 ODF1 ODF2 ODF2L ODF4 ODR4 OFD1 OGA OGDH OGDHL OGFOD1 OGFOD2
OGFOD3 OGFR OGFRL1 OGG1 OGN OGT OIP5 OIP5-AS1 OIT3 OLA1 OLFM1 OLFM2 OLFM3 OLFM4 OLFML1 OLFML2A OLFML2B OLFML3 OLIG1 OLIG2 OLIG3 OLMALINC OMA1 OMP ONECUT1
ONECUT2 ONECUT3 OPA1 OPA3 OPALIN OPCML OPHN1 OPLAH OPN1LW OPN1SW OPN3 OPN4 OPRD1 OPRK1 OPRM1 OPTC OPTN OR10A2 OR10G3 OR10Q1 OR10V2P OR10Z1 OR11G2 OR11H6 OR13C3
OR13C8 OR13F1 OR13J1 OR14I1 OR1B1 OR1F1 OR1G1 OR1J2 OR1J4 OR1L8 OR1M1 OR1N1 OR1N2 OR1Q1 OR2A12 OR2A14 OR2A5 OR2AE1 OR2AT4 OR2B11 OR2B2 OR2B6 OR2F1 OR2F2 OR2G2
OR2K2 OR2L13 OR2S2 OR2T1 OR2T8 OR2V2 OR2W1 OR4D5 OR4E2 OR4K14 OR4K17 OR4K2 OR4K5 OR4L1 OR4N2 OR51B2 OR51B4 OR51B5 OR51D1 OR51E1 OR51G1 OR51G2 OR51Q1 OR51T1 OR51V1
OR52A1 OR52A5 OR52B6 OR52D1 OR52K2 OR52L1 OR52N4 OR5AU1 OR5B21 OR5E1P OR5J2 OR5M11 OR6C75 OR6C76 OR6K6 OR6N1 OR6W1P OR7E5P OR8A1 OR8B12 OR8B4 OR8B8 OR8G1 OR8G2P OR8G5
OR8S1 OR9A2 OR9A4 OR9G1 OR9G9 OR9Q1 OR9Q2 ORAI1 ORAI2 ORAI3 ORC1 ORC2 ORC3 ORC4 ORC5 ORC6 ORM2 ORMDL1 ORMDL2 ORMDL3 OS9 OSBP OSBP2 OSBPL10 OSBPL11
OSBPL1A OSBPL2 OSBPL3 OSBPL5 OSBPL6 OSBPL7 OSBPL8 OSBPL9 OSCP1 OSER1 OSGEP OSGEPL1 OSGIN1 OSGIN2 OSMR OSR2 OST4 OSTC OSTF1 OSTM1 OTOF OTOP1 OTOP2 OTOP3 OTOS
OTP OTUB1 OTUB2 OTUD1 OTUD3 OTUD4 OTUD5 OTUD6A OTUD6B OTUD7B OTULIN OTULINL OTX1 OVCA2 OVCH2 OVOL1 OVOL2 OXA1L OXCT1 OXCT2 OXER1 OXGR1 OXLD1 OXNAD1 OXR1
OXSM OXSR1 OXT OXTR P2RX1 P2RX2 P2RX3 P2RX4 P2RX5 P2RX5-TAX1BP3 P2RX6 P2RX6P P2RX7 P2RY1 P2RY11 P2RY2 P2RY6 P2RY8 P3H1 P3H2 P3H3 P3H4 P4HA1 P4HA2 P4HA3
P4HB P4HTM PA2G4 PA2G4P4 PAAF1 PABIR1 PABIR2 PABIR3 PABPC1 PABPC1L PABPC1P2 PABPC4 PABPC4L PABPC5 PABPN1 PACRG PACRGL PACS1 PACS2 PACSIN1 PACSIN2 PACSIN3 PADI4 PADI6 PAF1
PAFAH1B1 PAFAH1B2 PAFAH1B3 PAFAH2 PAG1 PAGE5 PAH PAICS PAIP1 PAIP2 PAIP2B PAK1 PAK1IP1 PAK2 PAK3 PAK4 PAK5 PAK6-AS1 PALB2 PALD1 PALM PALM2AKAP2 PALM3 PALMD PALS1
PALS2 PATJ PAX6-AS1 PAXX PCLAF PCOTH PEAK3 PEX39 PGCKA1 PGGHG PHAF1 PHETA1 PHETA2 PHF24 PICSAR PIERCE1 PIMREG PJVK PLAAT1 PLAAT2 PLAAT5 PLEKHG7 PLPPR1 PLPPR2 PLPPR3
PLPPR4 PLPPR5 POFUT3 POFUT4 POGLUT2 POGLUT3 POLR1G POPDC1 POPDC1-AS1 POU2AF3 PPDPFL PPP3CA-DT PRDM10-DT PRECSIT PRMT2IP PRORP PRXL2A PRXL2B PRXL2C PSMA3-AS1 PSME3IP1 PUDP PUM3 PVALEF QNG1
QTGAL QTMAN RAB5IF RACK1 RADX RAMAC RBIS REDIC1 RELCH RESF1 RETREG1 RETREG2 RETREG3 REX1BD REXO6P RFLNA RHEX RIDA RIGI RIMOC1 RIOX1 RIOX2 RIPOR1 RIPOR2 RIPOR3
RLIG1 RMC1 RMP64 RNF32-DT RPP38-DT RRM2 RTL10 RTL6 RTL8A RTL8B RTL8C RTRAF RUBCN RUBCNL RUMY1 RUMY2 RUMY4 RUSF1 S1PR3 SACK1A SACK1B SACK1C SACK1D SACK1E SACK1F
SACK1G SACK1H SAMTOR SANBR SAXO6 SELENOH SELENOI SERTM2 SGF29 SHFL SHISAL2A SHISAL2B SHLD1 SHLD2 SHOC1 SHTN1 SINHCAF SIRAL1 SLC33A2 SLC49A3 SLC49A4 SLC60A1 SLC60A2 SLC61A1 SLC67A2
SLC71A1 SLC71A2 SLC71A3P SLC75A1 SLEAR SLF1 SLF2 SLIRP-OT1 SLX9 SMIM26 SMIM29 SMIM45 SNHG29 SNHG32 SNORC SNU13 SOFU1 SPACA9 SPEN-AS1 SPINDOC SPMIP3 SPMIP4 SPMIP5 SPOUT1 SPRING1
SRARP STEEP1 STMP1 STN1 STPG3 STPG4 STUM STYXL2 SVBP SYNE3 TAFA2 TAFA3 TAFA4 TAFA5 TAMALIN TASOR TASOR2 TCIM TEDC1 TEDC2 TEKTIP1 TEKTL1 TENT5A TENT5B TENT5C
TENT5D TEPSIN TERB1 TERB2 TESMIN TEX47 TEX56P TIMCC TIMM29 TLCD3A TLCD3B TLE5 TLNRD1 TMEM121B TMEM131L TMEM132E-DT TMEM250 TMEM266 TMEM267 TMEM268 TMEM272 TMEM277P TMEM94 TMT1A TMT1B
TNFRSF10A-DT TOGARAM1 TOP6BL TRAPPC14 TRIR TRMO TSLIG2 TSLIG3A TSLIG3B TSLIG3C TSPOAP1 TWNK UQCC4 UQCC6 USF3 UTP25 UTP4 VCF1 VCF2 VEGFD VIRMA VMA22 VPS26C VPS35L VPS50
VSIR VXN WASHC2A WASHC2C WASHC3 WASHC4 WASHC5 WDCP WDR97 WHRN XTBD1 YJU2 YJU2B YWHAH-AS1 ZBED11 ZBED8L ZFTA ZFTRAF1 ZNF22-AS1 ZNF473CR ZNF875 ZNG1A ZNG1B ZNG1C ZNG1E

Gene set: RBBP5
retinoblastoma binding protein 5. This gene encodes a ubiquitously expressed nuclear protein which belongs to a highly conserved subfamily of WD-repeat proteins. The encoded protein binds directly to retinoblastoma protein, which regulates cell proliferation. It interacts preferentially with the underphosphorylated retinoblastoma protein via the E1A-binding pocket B. Three alternatively spliced transcript variants that encode different protein isoforms have been described for this gene. [provided by RefSeq, Jul 2010] (NCBI Entrez Gene Database, 5929)
Link: http://www.ncbi.nlm.nih.gov/gene/5929
